Organism: Arabidopsis thaliana
Source: Gene Ontology annotations
Aspect: molecular function
Evidence codes: IBA biological aspect of ancestor; IDA direct assay

Genes annotated directly (3):
- MKP2 (MAPK phosphatase 2): enables, IBA
- PTP1: enables, IDA PMID:10759527; IDA PMID:19789277
- DSPTP1 (dual specificity protein phosphatase 1): enables, IBA

GO term: MAP kinase tyrosine phosphatase activity
Catalysis of the reaction: MAP kinase tyrosine phosphate + H2O = MAP kinase tyrosine + phosphate.
Identifier: GO:0033550
Synonyms: tyrosine-specific MAP kinase phosphatase activity
Parent terms: is a protein tyrosine phosphatase activity; is a MAP kinase phosphatase activity
